Gene set: SPT15
Organism: Saccharomyces cerevisiae
Source: YeastEnrichr library PPI Hubs BioGRID 2018
Set type: interaction partners of the named gene

Genes (149):
ADA2, ADR1, ARP7, ASF1, BDF1, BDP1, BFR1, BNI1, BRF1, BRL1, BUR6, CDC36, CDC39, CDC73, CKA2, CKB1, CKB2, CST6, DBP8, DHH1, DIG1, DIM1, DSN1, E2F1, ELP4,
GAL11, GAL4, GCN4, GCN5, GIS2, HFI1, HHF1, HMO1, HOT1, HSC82, HSP82, HTA1, HTA2, HTB1, HTB2, HTZ1, IST3, KAP114, KSS1, LSM12, MAK5, MBF1, MDY2, MED8, MGM101,
MOT1, MPT5, MTC1, NAP1, NCB2, NGG1, NHP2, NOP58, NOT3, NOT5, NRPB1, ORC1, PDE2, PEX19, PFK2, PHO2, PHO4, PSE1, PUF2, RAD23, RAP1, RPA43, RPB3, RPC53, RPC82,
RPL20A, RPL23A, RPL23B, RPL9A, RPL9B, RPN10, RPN9, RPO21, RPS24A, RPS24B, RPT1, RPT5, RPT6, RRN11, RRN6, RRN7, RRN9, RSC1, RSC2, RSC3, RSC4, RSC58, RSC6, RSC8, RSC9,
RTG1, RVB1, RVB2, SFH1, SPT10, SPT15, SPT20, SPT3, SPT4, SPT7, SPT8, SRB2, SRB4, SRB5, SRP21, SRV2, SSB2, STD1, STH1, STO1, SUA7, SUB1, SUP35, SWI6, TAF1,
TAF10, TAF11, TAF12, TAF13, TAF14, TAF2, TAF3, TAF4, TAF5, TAF6, TAF7, TAF8, TAF9, TFB2, TFB4, TOA1, TOA2, TRA1, TUB2, UBP3, UL48, VPS1, WHI3, YEF3
